Organism: Mus musculus
Source: miEAA, GO Annotations indirect mature

microRNAs (13):
mmu-miR-185-5p, mmu-miR-9-5p, mmu-miR-26a-5p, mmu-miR-223-3p, mmu-miR-124-3p, mmu-miR-340-5p, mmu-miR-181a-5p, mmu-miR-362-5p, mmu-miR-882, mmu-miR-3473a, mmu-miR-758-3p, mmu-miR-15a-5p, mmu-miR-741-3p

microRNA set: reactive gliosis (GO:0150103)
